Neuroblasts, Striatal
Mus musculus, singleCellBase

Subtypes: Migrating neuroblast
Papers: Cell Type-Specific Transcriptomics Reveals that Mutant Huntingtin Leads to Mitochondrial RNA Release and Neuronal Innate Immune Activation
Tissue: Striatal

Markers, PMID 32681824 (1):
Dcx
